Phenotype: spindle orientation variant
Species: Caenorhabditis elegans
Database: WormBase phenotype annotations
Description: The alignment of the spindle relative to other cellular structures varies from that observed in control animals.
Identifier: WBPhenotype:0001681
Parent terms: is a spindle variant
Child terms with annotated genes: spindle orientation defective early emb (79)

Genes whose perturbation gives this phenotype (31):
- C36E8.4 (SH3 domain-containing protein): (RNAi) WBPaper00013420
- ces-1 (C2H2-type domain-containing protein): (allele) WBPaper00031670
- ces-2 (Transcription factor ces-2): (allele) WBPaper00031670
- div-1 (DNA polymerase alpha subunit B): (allele) WBPaper00005375
- dnc-2 (putative dynactin subunit 2): (RNAi) WBPaper00034709
- dnj-11 (DnaJ homolog subfamily C member 2): (allele) WBPaper00031670
- F43G9.14 (ncRNA): (allele) WBPaper00031670
- F43G9.19 (ncRNA): (allele) WBPaper00031670
- hst-1 (Heparan sulfate N-sulfotransferase 1): (allele) WBPaper00045926
- lin-17 (Frizzled-4): (allele) WBPaper00035553
- lin-44 (Abnormal cell lineage protein 44): (allele) WBPaper00035553
- mei-2 (Meiotic spindle formation protein 2): (RNAi) WBPaper00006311
- mes-1 (Protein mes-1): (allele) WBPaper00005375
- mig-5 (Segment polarity protein dishevelled homolog mig-5): (allele) WBPaper00028396
- mom-2 (Protein mom-2): (allele) WBPaper00035553; (RNAi) WBPaper00036055
- par-3 (PDZ domain-containing protein;Partitioning defective protein 3): (allele) WB:WBVar00144542; (RNAi) WBPaper00004183
- rab-11.1 (Ras-related protein rab-11.1): (RNAi) WBPaper00034709
- rab-7 (Ras-related protein Rab-7a): (RNAi) WBPaper00036342
- rib-1 (Exostosin-1 homolog): (allele) WBPaper00045926
- rib-2 (Exostosin-like-3 homolog): (allele) WBPaper00045926
- sdn-1 (Syndecan;putative syndecan): (allele) WBPaper00045926
- src-1 (Tyrosine protein-kinase src-1): (RNAi) WBPaper00036055; (RNAi) WBPaper00042062
- stu-10: (allele) WBPaper00003120
- stu-11: (allele) WBPaper00003120
- tass-1 (Protein FAM32A): (RNAi) WBPaper00013420
- tba-1 (Tubulin alpha chain): (RNAi) WBPaper00013420
- tba-2 (Tubulin alpha-2 chain): (RNAi) WBPaper00013420
- tbb-1 (Tubulin beta chain): (RNAi) WBPaper00013420
- tbb-2 (Tubulin beta-2 chain): (RNAi) WBPaper00013420
- W03C9.5 (PTK2): (RNAi) WBPaper00036342
- zyg-9 (Zygote defective protein 9): (RNAi) WBPaper00034709

Further genes annotated to more specific terms (72):
- mel-26 (Protein maternal effect lethal 26;Protein roadkill)
- F58B6.11 (uncharacterized protein)
- zyg-11 (Early embryogenesis protein zyg-11)
- mom-1 (Protein-serine O-palmitoleoyltransferase porcupine)
- cye-1 (G1/S-specific cyclin-E)
- npp-1 (Nucleoporin Nup54 alpha-helical domain-containing protein)
- T04A8.7 (1,4-alpha-glucan branching enzyme)
- tgs-1 (Trimethylguanosine synthase)
- R06B9.7
- cyb-3 (G2/mitotic-specific cyclin-B3)
- lrr-1 (PIF1/LRR1 pleckstrin homology domain-containing protein)
- cdc-42 (Cell division control protein 42 homolog)
- let-99 (Protein let-99)
- rfl-1 (NEDD8-activating enzyme E1 catalytic subunit)
- ify-1 (Securin-like protein)
- csn-5 (COP9 signalosome complex subunit 5)
- Y95B8A.21
- ppfr-1 (Serine/threonine-protein phosphatase 4 regulatory subunit 1)
- mel-28 (Protein mel-28)
- pri-2 (DNA primase large subunit)
- ooc-3 (Chloride channel CLIC-like protein 1)
- gpr-2 (G-protein regulator 2)
- kbp-4 (KNL (kinetochore null) Binding Protein)
- hmp-2 (Armadillo/beta-catenin-like repeat protein;Beta-catenin-like protein hmp-2)
- csn-3 (COP9 signalosome complex subunit 3)
- syf-1 (Pre-mRNA-splicing factor SYF1)
- par-1 (Serine/threonine-protein kinase par-1)
- lin-5 (Spindle apparatus protein lin-5)
- spd-3 (Spindle defective protein 3)
- sart-3 (Spliceosome associated factor 3, U4/U6 recycling protein)
- mom-5 (Protein mom-5)
- mom-4 (Mitogen-activated protein kinase kinase kinase mom-4)
- goa-1 (Guanine nucleotide-binding protein G(o) subunit alpha)
- csn-6 (COP9 signalosome complex subunit 6)
- F54E7.9 (N-terminal methionine N(alpha)-acetyltransferase NatE)
- csn-4 (COP9 signalosome complex subunit 4)
- cyp-31A2 (CYtochrome P450 family)
- ruvb-2 (RuvB-like 2)
- air-1 (Aurora kinase)
- ddx-23 (putative ATP-dependent RNA helicase DDX23)
- ubxn-2 (SEP domain-containing protein;UBX domain-containing protein;UBX domain-containing protein 2)
- mbk-2 (Dual specificity tyrosine-phosphorylation-regulated kinase mbk-2)
- dli-1 (Dynein light intermediate chain)
- wrm-1 (Armadillo repeat-containing protein wrm-1)
- mex-6 (Zinc finger protein mex-6)
- skr-2 (Skp1-related protein)
- mig-14 (Protein wntless homolog)
- ZK858.5 (TM2 domain-containing protein ZK858.5)
- par-5 (14-3-3 domain-containing protein;14-3-3-like protein 1)
- top-2 (DNA topoisomerase 2 top-2)
- csnk-1 (Casein kinase I gamma)
- rfc-3 (Replication factor C subunit 3)
- rab-18 (Ras-related protein Rab-18)
- gsk-3 (Glycogen synthase kinase-3)
- dcn-1 (Defective in cullin neddylation protein 1)
- csn-1 (COP9 signalosome complex subunit 1)
- K07C11.11 (ncRNA)
- cin-4 (DNA topoisomerase-like protein cin-4)
- gpa-16 (Guanine nucleotide-binding protein alpha-16 subunit)
- atad-3 (ATPase family AAA domain-containing protein 3)
- smc-4 (Structural maintenance of chromosomes protein 4)
- tat-5 (Phospholipid-transporting ATPase;putative phospholipid-transporting ATPase tat-5)
- skp-1 (mammalian SKIP (Ski interacting protein) homolog)
- gpr-1 (G-protein regulator 1)
- hel-1 (Spliceosome RNA helicase DDX39B homolog)
- spn-4 (RRM domain-containing protein)
- rsa-1 (Serine/threonine-protein phosphatase 2A regulatory subunit rsa-1)
- par-2 (RING-type domain-containing protein)
- lat-1 (Latrophilin-like protein 1)
- par-4 (Serine/threonine-protein kinase par-4)
- csn-2 (COP9 signalosome complex subunit 2)
- puf-3 (PUM-HD domain-containing protein)
